Organism: Homo sapiens
Source: miEAA, NPInter mature

microRNAs (12):
- hsa-miR-409-5p
- hsa-miR-106a-3p
- hsa-miR-20b-3p
- hsa-miR-519d-3p
- hsa-miR-154-3p
- hsa-miR-526b-3p
- hsa-miR-487a-3p
- hsa-miR-300
- hsa-miR-93-3p
- hsa-miR-340-5p
- hsa-miR-381-3p
- hsa-miR-106b-3p

microRNA set: NONHSAG015470
